# isotype switching to IgA isotypes

Organism: Mus musculus
Source: Gene Ontology annotations
Aspect: biological process
Evidence codes: IMP mutant phenotype

The switching of activated B cells from IgM biosynthesis to biosynthesis of an IgA isotype, accomplished through a recombination process involving an intrachromosomal deletion between switch regions that reside 5' of the IgM and one of the IgA constant region gene segments in the immunoglobulin heavy chain locus.

Genes annotated directly (1):
- Ccr6 (C-C motif chemokine receptor 6): involved in, IMP PMID:27174992

Identifier: GO:0048290
Synonyms: class switching to IgA isotypes; isotype switch recombination to IgA isotypes
Parent terms: is a isotype switching
